# hsa-miR-615-3p

Organism: Homo sapiens
Source: ENCORI (starBase), predicted sites supported by Argonaute CLIP-seq

Targets (341):
ABLIM3 AC073508.2 AC132217.2 ACSF3 ACTMAP ACVRL1 ADARB1 ADGRL1 ADM2 AGPAT3 AGRN AKAP13 AL365205.1 AL391628.1 ANGPT2 ANKRD52 ANKS1A ANKS6 ANO10 AP1M1 ARB2A ARF1 ARFGEF3 ARFIP1 ARFRP1
ARHGAP44 ASB13 ATP1A1 ATP2B2 ATRN ATXN2L B3GALT6 B4GALT1 BAHCC1 BCKDK BCOR BICRAL BMP2K BTBD7 C12orf57 CAPN1 CBS CBX6 CCDC71L CCND1 CCR7 CD93 CDC37 CDC42BPA CDH1
CEBPA CELF2 CELSR2 CEP104 CERS2 CHCHD4 CHD5 CHMP7 CLCC1 CLIP2 CLN8 CMTM4 CNTN2 COQ8A COTL1 CPE CRACR2B CRIM1 CSNK1G2 CTDSP2 CYP20A1 CYTH3 DAB2IP DAPK3 DCAF7
DDI2 DIP2B DIPK1B DIXDC1 DNAJB6 DNAJC5 DNM2 DUSP9 ECHS1 EDA EEIG2 EHD2 EHMT1 EIF4E2 ELP3 ENSA ERBIN ESR1 EXTL3 FADS2 FAM216A FAM32A FAM53B FANCA FBXL14
FBXL16 FBXO31 FLCN FLVCR1 FNBP4 FRMD8 GANAB GATA2 GATD1 GCC2 GET4 GIT2 GMEB2 GNAI2 GPBP1L1 GPR27 GPX4 GRIN1 GTF2E2 GTF2F1 GTF3C1 HDAC10 HIPK2 HNRNPDL HOXC4
HOXC6 HRK HSDL1 IGF2 INO80 IP6K1 IQCE ISOC2 ITSN2 JRK JUNB KDELR2 KIF1B KLF16 KLHL42 LASP1 LCOR LMBR1L LONRF2 LPIN2 LRRC41 LRRC8B LSM7 LSS LTBP3
LTBP4 LZTS3 MAF MAFG MAFK MAGT1 MAP3K12 MAP4K4 MAP7D2 MAPK1 MAPK8IP1 MAST3 MBD3 MED16 MEF2A MFN2 MKRN1 MLLT10 MOB3A MPV17L2 MSX1 MTCH2 MTHFSD MUL1 NAP1L4
NAP1L5 NCLN NFIC NFS1 NHSL1 NISCH NKD1 NKTR NME4 NPTX1 NRARP NSD1 NSD2 NSUN4 NTRK2 NUCB1 NUP35 NUP62 NXN P2RX5-TAX1BP3 PBX3 PCID2 PCSK9 PDRG1 PDS5B
PDXK PEF1 PGAM5 PHACTR1 PHACTR4 PHF20 PHYHIP PIK3C2B PKDCC PLCXD1 PLEKHB1 PLXNA1 POC1A PODXL POFUT4 POLR2J PPARA PPP1R13B PPP4C PRKAR2A PRMT1 PRRC1 PRRT2 PSMD11 PTK7
PTPN23 PTPRF PTTG1IP RAB11FIP3 RAB13 RAB31 RAB40B RABL3 RALY RANBP10 RARA RASSF5 RASSF8 RBM25 RBM26 RBM28 RCOR3 REV1 RNF144A RNF216 RNF220 RPL28 RPL5 RPTOR RSAD1
RTL6 RUSF1 RXRA SAE1 SCD SEMA4B SERPINE1 SESN2 SGSH SGTA SH2B1 SHANK3 SKI SLC29A1 SLC2A3 SLC39A13 SLC39A9 SLC7A1 SLC7A5 SLCO4A1 SMAD3 SMARCE1 SMG5 SNAP23 SNN
SNRPN SNURF SOX18 SP1 SPECC1L SPIN1 SPNS1 SPTLC2 SRC SRSF2 SRSF5 ST3GAL1 STXBP1 SULT4A1 SUMO3 SUN1 SYNJ1 TADA2B TAX1BP3 TBC1D2B TECPR2 TFDP1 TFF1 TIMELESS TIMP2
TIMP3 TLE3 TM9SF2 TMCO6 TMEM182 TMEM259 TNFAIP2 TNFRSF10D TNFRSF1A TNRC6A TNRC6B TNS1 TOMM6 TOMM7 TRAF7 TRIP10 TRMT112 TSPAN13 TSPAN9 TUFM UBALD2 UBP1 UBTD1 UCK2 UNKL
USP7 VAMP8 VGLL4 VSTM2L WAPL WASF2 ZC3H12C ZCCHC14 ZCCHC24 ZFAND4 ZHX2 ZNF362 ZNF445 ZNF518B ZNF687 ZNRF3
